GO term: tube formation
Species: Sus scrofa
Database: Gene Ontology annotations
Description: Creation of the central hole of a tube in an anatomical structure through which gases and/or liquids flow.
Identifier: GO:0035148
Synonyms: tube lumen formation
Parent terms: is a anatomical structure formation involved in morphogenesis; part of tube morphogenesis
Child terms with annotated genes: tube closure (14); semicircular canal formation (1); epithelial tube formation (24)
Aspect: biological process
Evidence codes: IBA biological aspect of ancestor; IEA electronic annotation; ISS sequence or structural similarity

Genes annotated directly (2):
- VEGFA (vascular endothelial growth factor A): involved in, IEA; ISS
- SDCCAG8 (SHH signaling and ciliogenesis regulator SDCCAG8): involved in, IBA; IEA

Genes annotated directly: involved in, IEA (4):
ATOH8, DAB2IP, NOTCH1, YWHAZ

Further genes annotated to more specific terms (25):
- BMP7 (bone morphogenetic protein 7)
- CELSR1 (cadherin EGF LAG seven-pass G-type receptor 1)
- DEAF1 (DEAF1 transcription factor)
- FUZ (fuzzy planar cell polarity protein)
- GATA3 (GATA binding protein 3)
- GDNF (glial cell derived neurotrophic factor)
- GREM1 (gremlin 1, DAN family BMP antagonist)
- HES5 (hes family bHLH transcription factor 5)
- HOXA1 (homeobox A1)
- IRX1 (iroquois homeobox 1)
- IRX2 (iroquois homeobox 2)
- IRX3 (iroquois homeobox 3)
- LRP2 (LDL receptor related protein 2)
- MTHFD1L (methylenetetrahydrofolate dehydrogenase (NADP+ dependent) 1 like)
- OSR1 (odd-skipped related transcription factor 1)
- PHACTR4 (phosphatase and actin regulator 4)
- PLXNB2 (plexin B2)
- PRICKLE1 (prickle planar cell polarity protein 1)
- RALA (RAS like proto-oncogene A)
- SCRIB (scribble planar cell polarity protein)
- SEMA4C (semaphorin 4C)
- SOX9 (SRY-box transcription factor 9)
- TGFB1 (transforming growth factor beta 1)
- TRAF6 (TNF receptor associated factor 6)
- VASP (vasodilator stimulated phosphoprotein)
